microRNA set: Conjugation of salicylate with glycine
Species: Homo sapiens
Database: miEAA, miRPathDB Reactome mature

microRNAs (7):
hsa-miR-4797-5p, hsa-let-7g-3p, hsa-miR-374b-5p, hsa-let-7a-2-3p, hsa-miR-3191-5p, hsa-miR-6758-3p, hsa-miR-6847-5p
